GOBP_POSITIVE_REGULATION_OF_AXONOGENESIS
Homo sapiens, MSigDB 2026.2.Hs, GO biological process

positive regulation of axonogenesis

Exact source: GO:0050772

Members (60):
SKIL, BDNF, SLITRK1, MAP3K13, SHTN1, TWF2, ROBO1, SEMA5A, NRP1, ADNP, SHOX2, NTN1, VEGFA, SLIT2, L1CAM, ISLR2, NRDC, PLXNB1, ROBO2, PLXNB3, SEMA4D, LIMK1, PLXNB2, BCL11A, ADCY10,
DSCAM, ANAPC2, BMPR2, ROBO3, MAP1B, CHODL, METRN, TRPV2, CXCL12, POU4F2, TRAK1, VIM, GOLGA4, SMURF1, PAK1, RUFY3, MAP6, MEGF8, CDH2, NTRK2, MACF1, GDI1, CDKL5, TRPC5, PAFAH1B1,
PLXND1, EFNA5, ZFYVE27, JUP, ISLR, SEMA7A, DISC1, PLXNC1, AMIGO1, MAPT
